# Squamous Intraepithelial Lesions of the Cervix

Organism: Rattus norvegicus
Source: Rat Genome Database disease ontology annotations
Evidence codes: ISO sequence orthology

A cytological test finding often from PAP SMEARS that shows abnormal lesions of SQUAMOUS EPITHELIAL CELLS of the CERVIX. It is a diagnostic criterion used in the Bethesda System for UTERINE CERVICAL NEOPLASMS and represents the PAP TEST result that is abnormal. Although squamous intraepithelial lesions test result does not mean UTERINE CERVICAL NEOPLASMS it requires follow-ups (e.g., HPV DNA TESTS; and COLPOSCOPY).

Genes annotated directly (1):
- Foxp3 (forkhead box P3): severity, ISO PMID:31177386

Identifier: DOID:9003040
Parent terms: is a Uterine Cervical Dysplasia; is a Squamous Intraepithelial Lesions
